# auditory receptor cell fate specification

Organism: Danio rerio
Source: Gene Ontology annotations
Aspect: biological process
Evidence codes: IGI genetic interaction

The process in which a cell becomes capable of differentiating autonomously into an auditory hair cell in an environment that is neutral with respect to the developmental pathway; upon specification, the cell fate can be reversed.

Genes annotated directly (2):
- dlx3b (distal-less homeobox 3b): acts upstream of or within, IGI with ZFIN:ZDB-MRPHLNO-041109-1, ZFIN:ZDB-MRPHLNO-041110-1 PMID:23571216
- dlx4b (distal-less homeobox 4b): acts upstream of or within, IGI with ZFIN:ZDB-MRPHLNO-041109-1, ZFIN:ZDB-MRPHLNO-041110-1 PMID:23571216

Identifier: GO:0042667
Synonyms: auditory hair cell fate specification
Parent terms: is a neuron fate specification; part of auditory receptor cell fate commitment
